GO term: negative regulation of anion transmembrane transport
Species: Mus musculus
Database: Gene Ontology annotations
Description: Any process that stops, prevents or reduces the frequency, rate or extent of anion transmembrane transport.
Identifier: GO:1903960
Synonyms: down regulation of anion transmembrane transport; down-regulation of anion transmembrane transport; downregulation of anion transmembrane transport
Parent terms: is a negative regulation of monoatomic ion transmembrane transport; is a negative regulation of monoatomic anion transport; is a regulation of monoatomic anion transmembrane transport
Regulates: negatively regulates monoatomic anion transmembrane transport
Child terms with annotated genes: negative regulation of anion channel activity (2); negative regulation of iodide transmembrane transport (2)
Aspect: biological process
Evidence codes: ISO sequence orthology

Genes annotated directly (1):
- Hk1 (hexokinase 1): involved in, ISO

Further genes annotated to more specific terms (4):
- Grk6 (G protein-coupled receptor kinase 6)
- Mtor (mechanistic target of rapamycin kinase)
- Gopc (golgi associated PDZ and coiled-coil motif containing)
- Trpv1 (transient receptor potential cation channel, subfamily V, member 1)
